cardiac muscle tissue regeneration
Danio rerio, Gene Ontology annotations

The regrowth of cardiac muscle tissue to repair injured or damaged muscle fibers in the postnatal stage.

Identifier: GO:0061026
Parent terms: is a tissue regeneration
Aspect: biological process
Evidence codes: IGI genetic interaction; IMP mutant phenotype

Genes annotated directly (11):
- il11ra (interleukin 11 receptor subunit alpha): acts upstream of or within, IMP PMID:34516874
- larp7 (La ribonucleoprotein 7, transcriptional regulator): acts upstream of or within, IGI with cdk9 PMID:26542022
- cav1 (caveolin 1): acts upstream of or within, IMP PMID:26657776
- cdk9 (cyclin dependent kinase 9): acts upstream of or within, IGI with larp7 PMID:26542022; IMP PMID:26542022
- tbx5a (T-box transcription factor 5a): acts upstream of or within, IMP PMID:29933372
- gata3 (GATA binding protein 3): acts upstream of or within, IMP PMID:23168169
- hapln1b (hyaluronan and proteoglycan link protein 1b): acts upstream of or within, IMP PMID:35652354
- stat3 (signal transducer and activator of transcription 3 (acute-phase response factor)): acts upstream of or within, IMP PMID:23901114
- hmmr (hyaluronan mediated motility receptor): acts upstream of or within, IMP PMID:26156497
- prrx1b (paired related homeobox 1b): acts upstream of or within, IMP PMID:34486669
- hey2 (hes related family bHLH transcription factor with YRPW motif 2): acts upstream of or within, IMP PMID:32988975
